# metaphase plate congression

Organism: Homo sapiens
Source: Harmonizome dataset GO Biological Process Annotations 2015
Set type: biological process

The alignment of chromosomes at the metaphase plate, a plane halfway between the poles of the spindle. (Gene Ontology, GO_0051310)

Genes (37):
VPS4A, PSRC1, CHMP4B, SPICE1, KIF2C, CENPE, BECN1, CDCA5, CUL3, SPDL1, MLH1, CCNB1, PINX1, CHMP2A, ZW10, CHMP1B, CDC23, PDCD6IP, KIF14, KIFC1, CHMP6, CHMP4A, CHMP4C, SEH1L, CHMP7,
CHMP1A, CHMP5, RAB11A, CENPF, CHMP2B, GEM, KIF18A, CEP55, RRS1, KIF22, VPS4B, CDCA8

Link: http://amigo.geneontology.org/amigo/term/GO:0051310
